Beta 3-glycosyltransferases
Homo sapiens, HGNC gene groups

References: PMID:16979334.

Identifier: HGNC group 426
Parent terms: subgroup of Glycosyltransferases

Members (25):
- B3GNT2 (UDP-GlcNAc:betaGal beta-1,3-N-acetylglucosaminyltransferase 2)
- B3GALT5 (beta-1,3-galactosyltransferase 5)
- B3GALT1 (beta-1,3-galactosyltransferase 1)
- B3GALT6 (beta-1,3-galactosyltransferase 6)
- CHSY3 (chondroitin sulfate synthase 3)
- CHPF (chondroitin polymerizing factor)
- RFNG (RFNG O-fucosylpeptide 3-beta-N-acetylglucosaminyltransferase)
- B3GNT6 (UDP-GlcNAc:betaGal beta-1,3-N-acetylglucosaminyltransferase 6)
- B3GALT2 (beta-1,3-galactosyltransferase 2)
- CHPF2 (chondroitin polymerizing factor 2)
- B3GALNT1 (beta-1,3-N-acetylgalactosaminyltransferase 1 (Globoside blood group))
- B3GNT9 (UDP-GlcNAc:betaGal beta-1,3-N-acetylglucosaminyltransferase 9)
- B3GNT3 (UDP-GlcNAc:betaGal beta-1,3-N-acetylglucosaminyltransferase 3)
- B3GNT4 (UDP-GlcNAc:betaGal beta-1,3-N-acetylglucosaminyltransferase 4)
- B3GALT4 (beta-1,3-galactosyltransferase 4)
- C1GALT1 (core 1 synthase, glycoprotein-N-acetylgalactosamine 3-beta-galactosyltransferase 1)
- LFNG (LFNG O-fucosylpeptide 3-beta-N-acetylglucosaminyltransferase)
- B3GLCT (beta 3-glucosyltransferase)
- B3GALT9 (beta-1,3-galactosyltransferase 9)
- B3GNT7 (UDP-GlcNAc:betaGal beta-1,3-N-acetylglucosaminyltransferase 7)
- B3GNT5 (UDP-GlcNAc:betaGal beta-1,3-N-acetylglucosaminyltransferase 5)
- B3GALNT2 (beta-1,3-N-acetylgalactosaminyltransferase 2)
- MFNG (MFNG O-fucosylpeptide 3-beta-N-acetylglucosaminyltransferase)
- CHSY1 (chondroitin sulfate synthase 1)
- B3GNT8 (UDP-GlcNAc:betaGal beta-1,3-N-acetylglucosaminyltransferase 8)
